Cell type: Glomerular capillaries cell, Glomerular capillary
Species: Mus musculus
Database: CellMarker 2.0
Papers: Capillary cell-type specialization in the alveolus. Nature 2020 (PMID 33057196)
Tissue: Glomerular capillary
Condition: normal

Marker genes (4):
- Meg3 (maternally expressed 3): experiment (PMID 33057196)
- Ehd3 (EH-domain containing 3): experiment (PMID 33057196)
- Aplnr (apelin receptor): experiment (PMID 33057196)
- Sost (sclerostin): experiment (PMID 33057196)
